microRNA set: TSC1-TSC2 complex (GO:0033596)
Species: Homo sapiens
Database: miEAA, GO Annotations indirect mature

microRNAs (27):
- hsa-miR-6817-3p
- hsa-miR-181d-5p
- hsa-miR-6728-3p
- hsa-miR-320a-3p
- hsa-miR-181b-5p
- hsa-miR-6873-3p
- hsa-miR-17-5p
- hsa-miR-32-5p
- hsa-miR-181c-5p
- hsa-miR-4668-5p
- hsa-miR-451a
- hsa-miR-8087
- hsa-miR-92b-3p
- hsa-miR-23a-3p
- hsa-miR-335-5p
- hsa-miR-6833-3p
- hsa-miR-193b-3p
- hsa-miR-744-5p
- hsa-miR-7110-3p
- hsa-miR-548u
- hsa-miR-1298-5p
- hsa-miR-92a-3p
- hsa-miR-4768-5p
- hsa-miR-181a-5p
- hsa-miR-7161-5p
- hsa-miR-296-3p
- hsa-miR-106b-5p
